# tubulin complex

Organism: Arabidopsis thaliana
Source: Gene Ontology annotations
Aspect: cellular component
Evidence codes: IDA direct assay; ISS sequence or structural similarity; TAS traceable author statement

A heterodimer of tubulins alpha and beta that constitutes the protomer for microtubule assembly.

Genes annotated directly (13):
- GCP4 (GAMMA-TUBULIN COMPLEX PROTEIN 4): part of, IDA PMID:20118227
- TUA2 (tubulin alpha-2 chain): part of, ISS PMID:1498608
- TUA3 (tubulin alpha-3): part of, ISS PMID:1498608
- TUA4 (tubulin alpha-4 chain): part of, ISS PMID:1498608
- TUA5 (tubulin alpha-5): part of, ISS PMID:1498608
- TUA6 (Tubulin/FtsZ family protein): part of, IDA PMID:12609049
- TUB2 (tubulin beta chain 2): part of, ISS PMID:1498609
- TUB3 (tubulin beta chain 3): part of, TAS PMID:1498609
- TUB4 (tubulin beta chain 4): part of, ISS PMID:1498609
- TUB5 (tubulin beta-5 chain): part of, ISS PMID:1498609
- TUB7 (tubulin beta-7 chain): part of, ISS PMID:1498609
- TUB8 (tubulin beta 8): part of, ISS PMID:1498609
- TUB9 (tubulin beta-9 chain): part of, ISS PMID:1498609

Identifier: GO:0045298
Parent terms: is a protein-containing complex; part of cytoskeleton
